# Gross motor impairment

Organism: Homo sapiens
Source: Enrichr library DisGeNET
Set type: genes associated with a disease
Resource: https://www.disgenet.org

Genes (14):
- SNORD116-1 (small nucleolar RNA, C/D box 116-1)
- SNRPN (small nuclear ribonucleoprotein polypeptide N)
- MKRN3 (makorin ring finger protein 3)
- MAGEL2 (MAGE family member L2)
- SNHG14 (small nucleolar RNA host gene 14)
- MKRN3-AS1 (MKRN3 antisense RNA 1)
- SNORD115-1 (small nucleolar RNA, C/D box 115-1)
- PWRN1 (Prader-Willi region non-protein coding RNA 1)
- HERC2 (HECT and RLD domain containing E3 ubiquitin protein ligase 2)
- KCNQ2 (potassium voltage-gated channel subfamily Q member 2)
- PDHX (pyruvate dehydrogenase complex component X)
- PWAR1 (Prader Willi/Angelman region RNA 1)
- NDN (necdin, MAGE family member)
- NPAP1 (nuclear pore associated protein 1)
